Set: abnormal bone marrow cell physiology
Species: Mus musculus (genes given as human orthologs)
Database: Harmonizome dataset MPO Gene-Phenotype Associations
Description: any functional anomaly of any of the cells found in the bone marrow (Mammalian Phenotype Ontology, MP_0009278)
Link: http://www.informatics.jax.org/searches/Phat.cgi?id=MP:0009278
Set type: phenotype
Association: gene-phenotype associations from phenotyping studies of knockout mice
Measurement: association by various assays depending on phenotype

Genes (27):
ABL1 AZI2 BCR BID CCND3 CD247 CXCL12 DKC1 DOT1L ESR1 FLT3 FPR2 GPR15 INPP5D KITLG LIG1 MMP2 MMP9 NLRP3 OPRM1 POLG PTPN6 RPL27A SOCS3 TSC22D1
ZBTB16 ZFP36L2
